Organism: Homo sapiens
Source: Probes & Drugs

Targets (5):
- ALDH1A1 (aldehyde dehydrogenase 1 family member A1): biochemical pActivity 4.5
- CYP3A4 (cytochrome P450 family 3 subfamily A member 4): biochemical pActivity 4.6
- HSD17B10 (hydroxysteroid 17-beta dehydrogenase 10): biochemical pActivity 4.7
- RORC (RAR related orphan receptor C): biochemical pActivity 4.82
- TAS2R38 (taste 2 receptor member 38): cellular pActivity 5.64

Compound: N,N-Diphenylthiourea
